autosomal recessive intellectual developmental disorder 12
Rattus norvegicus, Rat Genome Database disease ontology annotations

An autosomal recessive intellectual developmental disorder that has material basis in homozygous mutation in the ST3GAL3 gene on chromosome 1p34.

Identifier: DOID:0081180
Synonyms: intellectual disability, autosomal recessive 12; mental retardation, autosomal recessive 12; MRT12
Parent terms: is a autosomal recessive intellectual developmental disorder
Evidence codes: ISO sequence orthology

Genes annotated directly (1):
- St3gal3 (ST3 beta-galactoside alpha-2,3-sialyltransferase 3): ISO from CTD; ISO from OMIM; ISO from ClinVar PMID:25741868
